Focal sensory seizure with olfactory features
Homo sapiens, Human Phenotype Ontology gene annotations

Seizures characterized by olfactory phenomena as its first clinical manifestation.

Identifier: HP:0011161
Synonyms: Focal olfactory seizure; Olfactory aura; Olfactory auras; Partial olfactory seizure
Parent terms: is a Focal sensory seizure; is a Phantosmia

Genes with this phenotype in their diseases (3):
- LGI1 (leucine rich glioma inactivated 1): epilepsy, familial temporal lobe, 1 (OMIM:600512, 1/11)
- MICAL1 (microtubule associated monooxygenase, calponin and LIM domain containing 1): epilepsy, familial temporal lobe, 1 (OMIM:600512, 1/11)
- RELN (reelin): epilepsy, familial temporal lobe, 1 (OMIM:600512, 1/11)
